microRNA set: Allergic asthma
Species: Homo sapiens
Database: miEAA, MNDR precursor

microRNAs (2):
hsa-let-7g hsa-mir-143
